Phenotype: enhanced cochlear frequency tuning
Species: Mus musculus
Database: Mouse Genome Informatics, Mammalian Phenotype annotations of single-gene genotypes
Description: increase in the sharpness of frequency resolution of the cochlea
Identifier: MP:0006384
Synonyms: sharpened cochlear frequency tuning
Parent terms: is a abnormal cochlear frequency tuning

Genes whose perturbation gives this phenotype (1):
- Tectb (tectorin beta): Tectb<tm1Gpr>/Tectb<tm1Gpr> PMID:17220887
